GO term: ubiquitin-dependent protein catabolic process via the multivesicular body sorting pathway
Species: Rattus norvegicus
Database: Gene Ontology annotations
Description: The chemical reactions and pathways resulting in the breakdown of a protein or peptide covalently tagged with ubiquitin, via the multivesicular body (MVB) sorting pathway; ubiquitin-tagged proteins are sorted into MVBs, and delivered to a lysosome/vacuole for degradation.
Identifier: GO:0043162
Synonyms: ubiquitin-dependent protein breakdown via the multivesicular body pathway; ubiquitin-dependent protein catabolic process via the MVB pathway; ubiquitin-dependent protein catabolism via the MVB pathway; ubiquitin-dependent protein degradation via the multivesicular body pathway
Parent terms: is a ubiquitin-dependent protein catabolic process
Child terms with annotated genes: protein transport to vacuole involved in ubiquitin-dependent protein catabolic process via the multivesicular body sorting pathway (6)
Aspect: biological process
Evidence codes: IBA biological aspect of ancestor; IEA electronic annotation; ISO sequence orthology; ISS sequence or structural similarity

Genes annotated directly (7):
- Vps28 (VPS28 subunit of ESCRT-I): involved in, ISS; IEA; ISO
- Ubap1 (ubiquitin-associated protein 1): involved in, IEA; ISS; IBA; ISO
- Ptpn23 (protein tyrosine phosphatase, non-receptor type 23): involved in, ISS; ISO
- Plaa (phospholipase A2, activating protein): involved in, ISS; IEA; ISO
- Tsg101 (tumor susceptibility 101): involved in, ISS; ISO
- Hdac6 (histone deacetylase 6): acts upstream of or within, ISO
- Ubap1l (ubiquitin associated protein 1-like): involved in, IEA; IBA

Genes annotated directly: involved in, IBA (4):
- Vps37b (VPS37B subunit of ESCRT-I)
- Vps37c (VPS37C subunit of ESCRT-I)
- Vps37d (VPS37D subunit of ESCRT-I)
- Vps4a (vacuolar protein sorting 4 homolog A)

Genes annotated directly: involved in, ISO (9):
- Chmp1b (charged multivesicular body protein 1B)
- Chmp2a (charged multivesicular body protein 2A)
- Chmp2b (charged multivesicular body protein 2B)
- Chmp4b (charged multivesicular body protein 4B)
- Chmp4c (charged multivesicular body protein 4C)
- Nedd4 (NEDD4 E3 ubiquitin protein ligase)
- Rnf126 (ring finger protein 126)
- Ube2m (ubiquitin-conjugating enzyme E2M)
- Vps37a (VPS37A subunit of ESCRT-I)

Genes annotated directly: involved in, IEA; ISO (6):
- Chmp1a (charged multivesicular body protein 1A)
- Chmp3 (charged multivesicular body protein 3)
- Chmp5 (charged multivesicular body protein 5)
- Chmp6 (charged multivesicular body protein 6)
- Chmp7 (charged multivesicular body protein 7)
- Rnf115 (ring finger protein 115)

Further genes annotated to more specific terms (4):
Snf8, Stam, Vps25, Vps36
